# trans-Golgi network

Organism: Canis lupus familiaris
Source: Gene Ontology annotations
Aspect: cellular component
Evidence codes: IBA biological aspect of ancestor; IDA direct assay; IEA electronic annotation; ISS sequence or structural similarity

The network of interconnected tubular and cisternal structures located within the Golgi apparatus on the side distal to the endoplasmic reticulum, from which secretory vesicles emerge. The trans-Golgi network is important in the later stages of protein secretion where it is thought to play a key role in the sorting and targeting of secreted proteins to the correct destination.

Genes annotated directly (13):
- FURIN (furin, paired basic amino acid cleaving enzyme): is active in, IBA; IEA | located in, IEA
- PARP12 (poly(ADP-ribose) polymerase family member 12): is active in, IEA
- RAB13 (RAB13, member RAS oncogene family): located in, ISS
- CLN3 (CLN3 lysosomal/endosomal transmembrane protein, battenin): located in, IEA; ISS
- AP4M1 (adaptor related protein complex 4 subunit mu 1): is active in, IBA | located in, IDA PMID:11802162; IEA
- ARL1 (ADP ribosylation factor like GTPase 1): part of, IEA
- LOC100683388 (short coiled-coil protein): colocalizes with, IBA | located in, IEA
- RAB10 (RAB10, member RAS oncogene family): located in, IDA PMID:17132146
- FUT9 (fucosyltransferase 9): located in, ISS; IEA
- GOLGA1 (golgin A1): located in, IEA | part of, IEA
- SLC35B2 (solute carrier family 35 member B2): is active in, IEA
- SCOC (short coiled-coil protein): colocalizes with, IBA | located in, IEA
- PLEKHA8 (pleckstrin homology domain containing A8): is active in, IEA | located in, IEA; ISS

Genes annotated directly: located in, IEA (83):
LRRK2, STX16, BICD1, FUT4, WDR11, SORL1, SLC66A2, PLPP3, CHID1, GCNT1, YIPF6, SCAMP1, PLEKHJ1, IGF2R, ATP7B, RELCH, PI4K2A, ATP8A1, OSBPL10, GPER1, DOP1B, A0A8I3MNU4, PCSK7, OTOF, DPY30,
SNX9, RAB6A, PLEKHA3, CLIP3, WIPI1, BACE1, STX8, HOOK2, GBF1, OSBPL9, OPTN, STX10, GPR108, RBFOX1, FUT7, GORAB, ELAPOR1, INPP5K, DNAAF6, A0A8I3NRR9, RAB32, TGFBI, ATP9A, KIAA0319L, ARFRP1,
GBA1, CLTCL1, KLHL20, AP4E1, M6PR, DOP1A, SNX32, TBC1D23, OSBPL11, RAB11A, PCSK1N, PRKD1, OSBP, STX4, SYS1, SYT11, TMEM230, ATP8B2, ATP8A2, RAB14, B4GALT5, TTPAL, GH1, TMEM45B, CDH1,
VPS54, EIPR1, CCDC186, STX6, OCRL, PHLPP2, PIK3C2A, TRAPPC6B

Genes annotated directly: is active in, IBA | located in, IEA (47):
PHETA1 MS4A7 MARCHF9 TRAPPC9 ATP7A ARAP1 C17orf75 CLVS2 CCDC91 PHETA2 LOC486036 TGOLN2 LOC611901 TRAPPC6A LOC612553 GGA2 YIPF7 CHST2 ATP9B MARCHF4 CHST4 GGA1 DENND5A PHAF1 TJAP1
VAMP4 PCSK4 CNST BACE2 MLANA RAB38 GOLPH3L RAB29 SLC24A5 GGA3 YIPF5 PCSK5 CLVS1 PI4K2B ATP8B4 YIPF4 AP4B1 GSAP ATP8B1 FAM91A1 RAB30 GOLPH3

Genes annotated directly: is active in, IBA (10):
- AP3B1 (adaptor related protein complex 3 subunit beta 1)
- GCC2 (GRIP and coiled-coil domain containing 2)
- ARFGEF2 (ADP ribosylation factor guanine nucleotide exchange factor 2)
- LOC489707 (carbohydrate sulfotransferase 6)
- AP1M2 (adaptor related protein complex 1 subunit mu 2)
- ARFGEF1 (ADP ribosylation factor guanine nucleotide exchange factor 1)
- AP3B2 (adaptor related protein complex 3 subunit beta 2)
- ARL5A (ADP ribosylation factor like GTPase 5A)
- AP3M2 (adaptor related protein complex 3 subunit mu 2)
- AP3M1 (adaptor related protein complex 3 subunit mu 1)

Further genes annotated to more specific terms (29):
- A0A8I3PRT5
- AFTPH (aftiphilin)
- ARFIP1 (ADP ribosylation factor interacting protein 1)
- ARFIP2 (ADP ribosylation factor interacting protein 2)
- BPNT2 (3'(2'), 5'-bisphosphate nucleotidase 2)
- CABP7 (calcium binding protein 7)
- CALN1 (calneuron 1)
- CD2AP (CD2 associated protein)
- CLBA1 (clathrin binding box of aftiphilin containing 1)
- CRACR2B (calcium release activated channel regulator 2B)
- LGR5 (leucine rich repeat containing G protein-coupled receptor 5)
- LOC102152274 (secretory carrier-associated membrane protein 3-like)
- MMP24 (matrix metallopeptidase 24)
- MYO1B (myosin IB)
- PICK1 (protein interacting with PRKCA 1)
- PLD4 (phospholipase D family member 4)
- RAB11FIP3 (RAB11 family interacting protein 3)
- RAB31 (RAB31, member RAS oncogene family)
- SCAMP2 (secretory carrier membrane protein 2)
- SCAMP3 (secretory carrier membrane protein 3)
- SCAMP4 (secretory carrier membrane protein 4)
- SCAMP5 (secretory carrier membrane protein 5)
- SLC30A6 (solute carrier family 30 member 6)
- SLC9A8 (solute carrier family 9 member A8)
- ST3GAL1 (ST3 beta-galactoside alpha-2,3-sialyltransferase 1)
- STX11 (syntaxin 11)
- TEPSIN (TEPSIN adaptor related protein complex 4 accessory protein)
- TMEM165 (transmembrane protein 165)
- TMEM79 (transmembrane protein 79)

Identifier: GO:0005802
Synonyms: TGN; trans Golgi network
Parent terms: is a Golgi apparatus subcompartment
Child terms with annotated genes: trans-Golgi network membrane (35)
